Gene list: benazepril
Species: Homo sapiens
Database: Harmonizome dataset GeneRIF Biological Term Annotations
Description: A benzazepine that has formula C24H28N2O5. (Chemical Entities of Biological Interest Ontology, CHEBI_3011)
Set type: biological term
Association: gene-biological term associations from literature-supported statements describing functions of genes
Measurement: association by literature curation

Genes (8):
- MTR (5-methyltetrahydrofolate-homocysteine methyltransferase)
- ACE (angiotensin I converting enzyme)
- ACE2 (angiotensin converting enzyme 2)
- ADRB2 (adrenoceptor beta 2)
- ADD1 (adducin 1)
- PRCP (prolylcarboxypeptidase)
- AGT (angiotensinogen)
- MTHFR (methylenetetrahydrofolate reductase)
